# negative regulation of protein import into nucleus

Organism: Drosophila melanogaster
Source: Gene Ontology annotations
Aspect: biological process
Evidence codes: IDA direct assay; IEA electronic annotation; IGI genetic interaction; IMP mutant phenotype

Any process that stops, prevents, or reduces the frequency, rate or extent of the movement of proteins from the cytoplasm into the nucleus.

Genes annotated directly (3):
- S6kII (Ribosomal protein S6 kinase II): involved in, IDA PMID:16763554
- wts (warts): involved in, IMP (has input yki; part of hippo signaling) PMID:18256197; IEA
- rdx (roadkill): involved in, IMP PMID:21179535; IGI with ci (part of negative regulation of smoothened signaling pathway) PMID:23216924

Identifier: GO:0042308
Synonyms: down regulation of protein import into nucleus; down-regulation of protein import into nucleus; downregulation of protein import into nucleus; negative regulation of protein import into cell nucleus; negative regulation of protein transport from cytoplasm to nucleus; negative regulation of protein-nucleus import
Parent terms: is a regulation of protein import into nucleus; is a negative regulation of nucleocytoplasmic transport; is a negative regulation of intracellular protein transport; is a negative regulation of protein localization to nucleus
Regulates: negatively regulates protein import into nucleus
